# cytoskeletal matrix organization at active zone

Organism: Drosophila melanogaster
Source: Gene Ontology annotations
Aspect: biological process
Evidence codes: IMP mutant phenotype

The assembly and arrangement of cytomatrix proteins to form complexes in the cell cortex beneath the active zone, i.e. just beneath the presynaptic plasma membrane.

Genes annotated directly (7):
- Rab3 (Rab3): involved in, IMP PMID:25130366
- RhoGAP100F (Rho GTPase activating protein at 100F): involved in, IMP PMID:20176924
- Srpk79D (Serine-arginine protein kinase at 79D): involved in, IMP PMID:19771148
- Rbp (RIM-binding protein): involved in, IMP PMID:22174254
- Rab3-GEF (Rab3 GDP-GTP exchange factor): involved in, IMP PMID:27022630
- Elp3 (Elongator complex protein 3): involved in, IMP PMID:22153374
- brp (bruchpilot): involved in, IMP PMID:19596851; IMP PMID:25130366

Identifier: GO:0048789
Synonyms: cytoskeletal matrix organisation at active zone
Parent terms: is a cortical cytoskeleton organization
